Transcription factor: ZKSCAN7 (zinc finger with KRAB and SCAN domains 7)
Species: Homo sapiens
Database: ChEA3 tissue library, circulatory
Content: genes co-expressed with the factor in samples of this tissue

Co-expressed genes (300):
LGALS3BP, COL1A2, ADAMTS2, FBN1, HLCS, ALDH1L2, NR3C1, GLT8D2, B4GALT4, SEMA3C, FAS, HEPH, MSC, GPR176, COL6A3, PRKCI, MXRA8, UST, FZD7, TRIM61, COL3A1, B3GNT9, MEIS3, SCFD1, LARP6,
VDR, CCDC89, ARHGEF40, PPIEL, THBS2, VASN, ACOX2, EMILIN1, MRAS, SV2A, ITGBL1, PDGFRA, LIMA1, TGFBI, CCDC8, TPST1, CLMP, FKBP9, ARHGEF25, JRKL, CCDC136, DENND2B, LMO7, RAB3GAP1, CREB3L1,
MACROH2A2, RECK, LPAR1, GPC6, GOLGA5, COL1A1, ALDH3B1, TPBG, GOPC, C22orf46P, CDK20, CPS1, CDH2, COL6A2, COL5A2, PRKG1, DEPTOR, IRS1, URI1, UMAD1, PRRX1, MAP9, MEIS3P1, PKD2, DDR2,
DIPK1A, COL16A1, RP11-1212A22.4, PGM3, SH2D4A, SIPA1L1, ORMDL3, SLC2A10, NDFIP2, MAP1A, RNF112, GLI2, LOXL1, NOTCH2, TUSC3, TEAD1, SLC39A6, SLC13A3, MRC2, PCDHGB5, CCDC80, IGF2R, OSMR, PID1, CYTH3,
IFNWP19, HDDC2, PANX1, NEK7, SNAI2, LAMC1, GRAMD2B, PRR16, COL6A1, MBOAT2, BMI1, OLFML3, ADAMTS12, ZIK1, SMIM10L2B, AP4E1, HAPLN4, ANKRD13A, NBPF10, ADCY7, FGF2, HEG1, LOXL3, L3HYPDH, AC007389.1,
C6orf89, PJA1, TEAD3, EVC, CNST, P4HA1, TSHZ3, CHPF, COG3, PTGIS, PRCD, LURAP1L, JAKMIP3, SMIM3, LRP1, NUDT12, ERLEC1, RNLS, RP11-29H23.5, ZKSCAN8P1, PCOLCE, PELO, GFPT2, COPZ2, SGCE,
ZHX3, DACT1, RAB7B, SLC35B3, C1S, DNAJC1, PDZRN3, RAB23, GATA6, ATP13A3, AC138969.4, CLDN12, RABGEF1, ZNF558, RHOBTB3, RP11-266K4.1, TBL2, FRS2, IGFBP6, CDK14, FBLN2, SLFN5, TM6SF2, FKBP10, CYB5R2,
FAP, SLC4A4, ARNT2, GORAB, BAG2, SYNC, EDIL3, PCDHGA12, ADO, PTPRQ, HDHD2, TTC8, HERPUD1, TMEM117, CMKLR2, MFAP5, ARL1, PAPPA, WIPI1, PARP3, FRMPD4, LBH, SNX24, TSEN15, SPRED2,
PPP1R3C, TEX2, HPS5, TNS3, STK39, PRKCA, ZNF275, C3orf18, RHBDD1, AC098614.2, DSE, SHOX2, FAT1, LINC02693, DORIP1, CFAP300, TMEM39A, STBD1, CRMP1, BRSK1, NAP1L3, CA12, DLG3, NRBF2, SLC25A43,
CDH11, PTER, FBXW8, NPTN, PTX3, BMPR1A, PIP4P2, WASHC3, ASB1, GALNT5, ADH5, CRABP2, ANGPT1, STAM, LMO4, ZFHX4, ZNF134, RPSAP41, VPS37A, RP11-48O20.5, BEND3P1, KDELR3, PKDCC, SNX30, FERMT2,
GGT7, GSDME, FICD, NDEL1, ARHGAP42, LOX, SHC3, SGPP1, RPS6KC1, NID2, PLXNA1, TBX3, UGGT2, ASPH, ADD3, ARFGAP3, UNC5B, BBS4, ACBD3, BACE1, CLIP4, EHD3, RDH10, MID1IP1, ECM1,
RAB31, ASS1, ISLR, HAND2, C1R, GLIS3, CLEC11A, PTGES, BLZF1, PRICKLE2, FIBIN, SIL1, POLR3D, EHBP1, PLPP7, MSX2, PTGFR, ELOVL3, CALU, VCAN, STRADB, CARS1, AZI2, ZNF287, LRP12
